Organism: Homo sapiens
Source: DisGeNET, all sources
Class: Disease or Syndrome

Score 0.3 or more (6):
ATXN7, TTPA, CLN6, TSEN34, TSEN2, TSEN54

Disease: Vision Disability
UMLS: C3489704
